# positive regulation of nitric oxide biosynthetic process (GO:0045429)

Organism: Homo sapiens
Source: miEAA, GO Annotations indirect mature

microRNAs (658):
hsa-miR-650, hsa-miR-590-5p, hsa-miR-422a, hsa-miR-4514, hsa-miR-5003-5p, hsa-miR-3184-5p, hsa-miR-1227-3p, hsa-miR-30d-5p, hsa-miR-663a, hsa-miR-23b-3p, hsa-miR-1294, hsa-miR-3185, hsa-miR-28-5p, hsa-miR-378a-5p, hsa-miR-548an, hsa-miR-3529-5p, hsa-miR-302c-3p, hsa-miR-6831-5p, hsa-miR-105-5p, hsa-miR-3191-3p, hsa-miR-6873-5p, hsa-miR-4257, hsa-miR-1299, hsa-miR-4768-5p, hsa-miR-7154-5p,
hsa-miR-3122, hsa-miR-548k, hsa-miR-1827, hsa-miR-371b-5p, hsa-miR-4703-3p, hsa-let-7f-5p, hsa-miR-630, hsa-miR-4301, hsa-miR-497-5p, hsa-miR-1226-3p, hsa-miR-550b-2-5p, hsa-miR-7855-5p, hsa-miR-3910, hsa-miR-4731-5p, hsa-let-7a-5p, hsa-miR-379-5p, hsa-miR-21-5p, hsa-miR-4668-3p, hsa-miR-509-3p, hsa-miR-4738-3p, hsa-miR-888-3p, hsa-miR-298, hsa-miR-448, hsa-miR-3665, hsa-miR-25-5p,
hsa-miR-548at-3p, hsa-miR-1914-3p, hsa-miR-8055, hsa-miR-4500, hsa-miR-222-3p, hsa-miR-6848-3p, hsa-miR-376a-2-5p, hsa-miR-199a-3p, hsa-miR-4695-5p, hsa-miR-525-5p, hsa-miR-181d-5p, hsa-miR-4692, hsa-miR-22-3p, hsa-miR-3658, hsa-miR-6856-5p, hsa-miR-4731-3p, hsa-miR-18a-5p, hsa-miR-146b-5p, hsa-miR-142-3p, hsa-miR-3128, hsa-miR-4659a-3p, hsa-miR-19b-2-5p, hsa-miR-495-5p, hsa-miR-3529-3p, hsa-miR-5194,
hsa-miR-2861, hsa-miR-6086, hsa-miR-1343-5p, hsa-miR-26a-5p, hsa-miR-186-5p, hsa-miR-3664-3p, hsa-miR-7151-3p, hsa-miR-340-5p, hsa-miR-889-3p, hsa-miR-331-5p, hsa-miR-6839-5p, hsa-miR-1305, hsa-miR-4782-5p, hsa-miR-149-3p, hsa-miR-29a-3p, hsa-miR-6798-3p, hsa-miR-4677-3p, hsa-miR-656-3p, hsa-miR-125b-2-3p, hsa-miR-6849-5p, hsa-miR-548ap-5p, hsa-miR-412-3p, hsa-miR-144-3p, hsa-miR-378h, hsa-miR-548d-5p,
hsa-miR-6803-5p, hsa-miR-377-5p, hsa-miR-6895-3p, hsa-miR-4769-3p, hsa-miR-93-3p, hsa-miR-877-3p, hsa-miR-6864-3p, hsa-miR-593-3p, hsa-miR-302d-3p, hsa-miR-454-5p, hsa-miR-600, hsa-miR-637, hsa-miR-4486, hsa-miR-6499-3p, hsa-miR-5697, hsa-miR-548av-5p, hsa-miR-3144-5p, hsa-miR-1298-5p, hsa-miR-7-1-3p, hsa-miR-138-5p, hsa-miR-3692-3p, hsa-miR-361-5p, hsa-miR-378e, hsa-miR-3689b-3p, hsa-miR-6764-3p,
hsa-miR-4665-5p, hsa-miR-501-5p, hsa-miR-6851-5p, hsa-miR-4775, hsa-miR-6738-5p, hsa-miR-4661-3p, hsa-miR-548bb-5p, hsa-miR-548as-5p, hsa-miR-4688, hsa-miR-4679, hsa-miR-4284, hsa-miR-4723-5p, hsa-miR-133b, hsa-miR-6810-5p, hsa-miR-891a-3p, hsa-miR-548ay-3p, hsa-miR-4781-5p, hsa-miR-452-5p, hsa-miR-4638-3p, hsa-miR-1244, hsa-miR-507, hsa-miR-664b-3p, hsa-miR-548ab, hsa-let-7d-5p, hsa-miR-6780a-5p,
hsa-miR-6812-3p, hsa-miR-1277-5p, hsa-miR-4438, hsa-miR-6777-5p, hsa-miR-124-3p, hsa-miR-3619-5p, hsa-miR-6832-3p, hsa-miR-1468-3p, hsa-miR-500b-5p, hsa-miR-455-3p, hsa-miR-155-5p, hsa-miR-6788-5p, hsa-miR-6771-3p, hsa-miR-548s, hsa-miR-7160-5p, hsa-miR-4694-3p, hsa-miR-142-5p, hsa-miR-6846-5p, hsa-miR-1286, hsa-miR-24-3p, hsa-miR-3622a-3p, hsa-miR-3926, hsa-let-7e-5p, hsa-miR-3191-5p, hsa-miR-3139,
hsa-miR-3913-5p, hsa-miR-4697-5p, hsa-miR-130a-5p, hsa-miR-1197, hsa-miR-6760-5p, hsa-miR-3672, hsa-miR-6508-5p, hsa-miR-1-3p, hsa-miR-27a-3p, hsa-miR-887-5p, hsa-miR-202-3p, hsa-miR-6755-3p, hsa-miR-4537, hsa-miR-759, hsa-miR-29b-3p, hsa-miR-5698, hsa-let-7b-5p, hsa-miR-6513-5p, hsa-miR-365b-3p, hsa-miR-571, hsa-miR-7108-3p, hsa-miR-3125, hsa-miR-6778-5p, hsa-miR-3155b, hsa-miR-6516-5p,
hsa-miR-99a-5p, hsa-miR-920, hsa-miR-26b-5p, hsa-miR-130b-3p, hsa-miR-8079, hsa-miR-152-3p, hsa-miR-887-3p, hsa-miR-548b-5p, hsa-miR-6090, hsa-miR-499b-5p, hsa-miR-375-3p, hsa-miR-625-3p, hsa-miR-626, hsa-miR-505-5p, hsa-miR-6838-5p, hsa-miR-324-3p, hsa-miR-5706, hsa-miR-195-5p, hsa-miR-30c-2-3p, hsa-miR-16-5p, hsa-miR-1909-3p, hsa-miR-665, hsa-miR-6716-5p, hsa-miR-184, hsa-miR-8067,
hsa-miR-548ap-3p, hsa-miR-1237-5p, hsa-miR-100-5p, hsa-miR-4524a-3p, hsa-miR-3666, hsa-miR-670-3p, hsa-miR-4283, hsa-miR-4749-5p, hsa-miR-6722-3p, hsa-miR-19a-5p, hsa-miR-548ay-5p, hsa-miR-18a-3p, hsa-miR-6503-3p, hsa-miR-4258, hsa-miR-548aa, hsa-miR-320a-3p, hsa-miR-135a-5p, hsa-miR-374b-5p, hsa-miR-6888-5p, hsa-miR-497-3p, hsa-miR-371a-5p, hsa-miR-362-5p, hsa-miR-873-5p, hsa-miR-6758-5p, hsa-miR-4290,
hsa-miR-548i, hsa-miR-106b-5p, hsa-miR-6734-5p, hsa-let-7g-5p, hsa-miR-603, hsa-miR-4436b-5p, hsa-miR-2681-5p, hsa-miR-1271-5p, hsa-miR-4691-5p, hsa-miR-181a-2-3p, hsa-miR-146a-5p, hsa-miR-485-5p, hsa-miR-425-5p, hsa-miR-4328, hsa-miR-23a-3p, hsa-miR-1910-3p, hsa-miR-193a-3p, hsa-miR-769-5p, hsa-miR-548ae-5p, hsa-miR-128-3p, hsa-miR-4295, hsa-miR-6779-5p, hsa-miR-616-5p, hsa-miR-6798-5p, hsa-miR-32-5p,
hsa-miR-6794-5p, hsa-miR-221-3p, hsa-miR-6792-3p, hsa-miR-1321, hsa-miR-6832-5p, hsa-miR-922, hsa-miR-615-3p, hsa-miR-548a-5p, hsa-miR-3916, hsa-miR-539-5p, hsa-miR-6843-3p, hsa-miR-23c, hsa-miR-206, hsa-miR-185-3p, hsa-miR-890, hsa-miR-6799-5p, hsa-miR-3156-3p, hsa-miR-330-5p, hsa-miR-6893-3p, hsa-miR-17-3p, hsa-miR-95-5p, hsa-miR-433-3p, hsa-miR-6756-3p, hsa-miR-496, hsa-miR-34a-5p,
hsa-miR-1279, hsa-miR-374b-3p, hsa-miR-193b-3p, hsa-miR-192-3p, hsa-miR-661, hsa-miR-6808-5p, hsa-miR-4488, hsa-miR-548t-3p, hsa-miR-6825-5p, hsa-miR-1245a, hsa-miR-4727-5p, hsa-miR-181a-5p, hsa-miR-1302, hsa-miR-130a-3p, hsa-miR-4801, hsa-miR-6840-5p, hsa-miR-4710, hsa-miR-6809-3p, hsa-miR-4649-3p, hsa-miR-6884-5p, hsa-miR-548au-5p, hsa-miR-654-3p, hsa-miR-450b-5p, hsa-miR-6802-3p, hsa-miR-7977,
hsa-miR-1238-5p, hsa-miR-138-2-3p, hsa-miR-4487, hsa-miR-1236-3p, hsa-miR-204-5p, hsa-miR-513b-5p, hsa-miR-4755-3p, hsa-miR-516b-5p, hsa-miR-421, hsa-miR-4722-5p, hsa-miR-19a-3p, hsa-miR-5787, hsa-miR-181b-2-3p, hsa-miR-532-3p, hsa-miR-548ad-5p, hsa-miR-3675-5p, hsa-miR-377-3p, hsa-miR-4689, hsa-miR-4706, hsa-miR-579-3p, hsa-miR-3133, hsa-miR-6807-5p, hsa-miR-19b-1-5p, hsa-miR-135b-5p, hsa-miR-4786-5p,
hsa-miR-3120-5p, hsa-miR-378a-3p, hsa-miR-4529-5p, hsa-miR-7106-5p, hsa-miR-4756-5p, hsa-miR-7-5p, hsa-miR-6715a-3p, hsa-miR-3689c, hsa-miR-5680, hsa-miR-200c-5p, hsa-miR-6785-5p, hsa-miR-3151-3p, hsa-miR-1275, hsa-miR-708-5p, hsa-miR-93-5p, hsa-miR-6715b-3p, hsa-miR-1285-5p, hsa-miR-3689a-3p, hsa-miR-548j-5p, hsa-miR-3680-3p, hsa-miR-4458, hsa-miR-376c-5p, hsa-miR-4746-3p, hsa-miR-3187-3p, hsa-miR-296-3p,
hsa-miR-548aq-5p, hsa-miR-518c-5p, hsa-miR-378j, hsa-miR-199a-5p, hsa-miR-2467-3p, hsa-miR-454-3p, hsa-miR-6730-3p, hsa-miR-145-3p, hsa-miR-3674, hsa-miR-4729, hsa-miR-6726-5p, hsa-miR-362-3p, hsa-miR-6818-3p, hsa-miR-5186, hsa-miR-660-3p, hsa-miR-6074, hsa-miR-6870-5p, hsa-miR-942-5p, hsa-miR-8054, hsa-miR-589-5p, hsa-miR-4659b-3p, hsa-miR-376b-5p, hsa-miR-145-5p, hsa-miR-5193, hsa-miR-6872-3p,
hsa-miR-7854-3p, hsa-miR-4457, hsa-miR-4495, hsa-miR-664a-3p, hsa-miR-6768-5p, hsa-miR-548ar-5p, hsa-miR-216a-3p, hsa-miR-92b-3p, hsa-miR-5693, hsa-miR-939-5p, hsa-miR-3681-3p, hsa-miR-3680-5p, hsa-miR-6509-3p, hsa-miR-6869-3p, hsa-miR-6893-5p, hsa-miR-1266-5p, hsa-miR-3152-3p, hsa-miR-4768-3p, hsa-miR-6754-3p, hsa-miR-203a-3p, hsa-miR-548l, hsa-miR-1228-3p, hsa-miR-450a-1-3p, hsa-miR-140-3p, hsa-miR-4443,
hsa-miR-4433a-3p, hsa-miR-139-5p, hsa-miR-3614-5p, hsa-miR-301a-3p, hsa-miR-196b-5p, hsa-miR-3190-5p, hsa-miR-6735-3p, hsa-miR-34c-5p, hsa-miR-6510-5p, hsa-miR-1288-5p, hsa-miR-219a-2-3p, hsa-miR-33a-5p, hsa-miR-196a-3p, hsa-miR-15a-5p, hsa-miR-6826-3p, hsa-miR-30b-5p, hsa-miR-3678-3p, hsa-miR-125b-5p, hsa-miR-6873-3p, hsa-miR-624-3p, hsa-miR-7111-5p, hsa-miR-526b-5p, hsa-miR-3612, hsa-miR-548ak, hsa-miR-6876-3p,
hsa-miR-3689d, hsa-miR-29b-2-5p, hsa-miR-3679-3p, hsa-miR-214-3p, hsa-miR-640, hsa-miR-29b-1-5p, hsa-miR-30c-1-3p, hsa-miR-1278, hsa-miR-936, hsa-miR-137-3p, hsa-miR-301b-3p, hsa-miR-4478, hsa-miR-8060, hsa-miR-559, hsa-miR-548p, hsa-miR-200a-3p, hsa-miR-491-5p, hsa-miR-548as-3p, hsa-miR-3116, hsa-miR-6817-5p, hsa-miR-3943, hsa-miR-4652-5p, hsa-miR-27a-5p, hsa-miR-5007-5p, hsa-miR-182-5p,
hsa-miR-6848-5p, hsa-miR-6731-5p, hsa-miR-132-3p, hsa-miR-187-3p, hsa-miR-3622b-3p, hsa-let-7c-5p, hsa-miR-582-5p, hsa-miR-4300, hsa-miR-648, hsa-miR-6824-3p, hsa-miR-5696, hsa-miR-373-5p, hsa-miR-92a-1-5p, hsa-miR-6790-3p, hsa-miR-558, hsa-miR-323a-3p, hsa-miR-210-3p, hsa-miR-2115-3p, hsa-miR-6743-5p, hsa-miR-6800-5p, hsa-miR-4732-5p, hsa-miR-455-5p, hsa-miR-126-3p, hsa-miR-6513-3p, hsa-miR-378b,
hsa-miR-3611, hsa-miR-3155a, hsa-miR-4279, hsa-miR-1228-5p, hsa-miR-760, hsa-miR-224-5p, hsa-miR-379-3p, hsa-miR-148b-3p, hsa-miR-548am-5p, hsa-miR-33b-5p, hsa-miR-17-5p, hsa-miR-409-3p, hsa-miR-5591-3p, hsa-miR-106a-5p, hsa-miR-520d-5p, hsa-miR-4698, hsa-miR-92a-3p, hsa-miR-7110-3p, hsa-miR-148a-3p, hsa-miR-423-5p, hsa-miR-6849-3p, hsa-miR-98-5p, hsa-miR-141-5p, hsa-miR-3659, hsa-miR-484,
hsa-miR-4757-3p, hsa-miR-3175, hsa-miR-1273h-5p, hsa-miR-4716-3p, hsa-miR-4530, hsa-miR-185-5p, hsa-miR-10b-5p, hsa-miR-590-3p, hsa-miR-4259, hsa-miR-6751-5p, hsa-miR-1233-5p, hsa-miR-5688, hsa-miR-23b-5p, hsa-miR-10a-5p, hsa-miR-6859-5p, hsa-miR-329-3p, hsa-miR-125a-5p, hsa-miR-370-3p, hsa-miR-4505, hsa-miR-6888-3p, hsa-miR-6840-3p, hsa-miR-548h-5p, hsa-miR-4742-3p, hsa-miR-6817-3p, hsa-miR-4298,
hsa-miR-103a-3p, hsa-miR-5586-3p, hsa-miR-194-3p, hsa-miR-378f, hsa-miR-4777-3p, hsa-miR-6515-3p, hsa-miR-4648, hsa-miR-3927-3p, hsa-miR-520a-5p, hsa-miR-374a-3p, hsa-miR-4252, hsa-miR-324-5p, hsa-miR-6511a-5p, hsa-miR-548c-5p, hsa-miR-96-5p, hsa-miR-367-3p, hsa-miR-302b-3p, hsa-miR-6089, hsa-miR-4518, hsa-miR-3620-3p, hsa-miR-30e-5p, hsa-miR-548g-3p, hsa-miR-548c-3p, hsa-miR-302a-3p, hsa-miR-383-3p,
hsa-miR-188-5p, hsa-miR-6865-3p, hsa-miR-6738-3p, hsa-miR-1908-3p, hsa-miR-6894-5p, hsa-miR-15b-5p, hsa-miR-335-5p, hsa-miR-606, hsa-miR-524-5p, hsa-miR-3929, hsa-miR-4728-5p, hsa-miR-4739, hsa-miR-495-3p, hsa-miR-4254, hsa-miR-942-3p, hsa-miR-7109-5p, hsa-miR-3941, hsa-miR-585-5p, hsa-miR-6509-5p, hsa-miR-6827-5p, hsa-miR-6821-3p, hsa-miR-382-3p, hsa-miR-6077, hsa-miR-30b-3p, hsa-miR-30c-5p,
hsa-miR-892b, hsa-miR-3663-5p, hsa-miR-4766-3p, hsa-miR-30a-5p, hsa-miR-365a-3p, hsa-miR-4724-5p, hsa-miR-29c-3p, hsa-miR-548w, hsa-miR-424-5p, hsa-miR-550a-3p, hsa-miR-761, hsa-miR-1261, hsa-miR-107, hsa-miR-372-5p, hsa-miR-7-2-3p, hsa-miR-5001-3p, hsa-let-7i-5p, hsa-miR-143-3p, hsa-miR-101-3p, hsa-miR-326, hsa-miR-25-3p, hsa-miR-494-3p, hsa-miR-411-5p, hsa-miR-451a, hsa-miR-8485,
hsa-miR-6131, hsa-miR-548o-5p, hsa-miR-6889-5p, hsa-miR-557, hsa-miR-4641, hsa-miR-940, hsa-miR-378d, hsa-miR-6749-3p, hsa-miR-3160-3p, hsa-miR-5590-5p, hsa-miR-4489, hsa-miR-6516-3p, hsa-miR-8085, hsa-miR-3162-5p, hsa-miR-8064, hsa-miR-378c, hsa-miR-3117-5p, hsa-miR-6847-5p, hsa-miR-6833-3p, hsa-miR-4797-5p, hsa-miR-192-5p, hsa-miR-3127-3p, hsa-miR-183-5p, hsa-miR-634, hsa-miR-6883-5p,
hsa-miR-542-3p, hsa-miR-378i, hsa-miR-548y, hsa-miR-5591-5p, hsa-miR-6866-3p, hsa-miR-7153-3p, hsa-miR-1323, hsa-miR-3681-5p
